MEAF6
Homo sapiens, miEAA, miRTarBase mature

microRNAs (78):
hsa-miR-6821-3p hsa-miR-5693 hsa-miR-183-5p hsa-miR-138-5p hsa-miR-4665-5p hsa-miR-6836-5p hsa-miR-3652 hsa-miR-6844 hsa-miR-6132 hsa-miR-6806-3p hsa-miR-1285-5p hsa-miR-4430 hsa-miR-1277-5p hsa-miR-143-5p hsa-miR-6801-5p hsa-miR-4676-5p hsa-miR-4328 hsa-miR-26b-5p hsa-miR-378a-5p hsa-miR-7107-5p hsa-miR-5683 hsa-miR-10a-5p hsa-miR-4289 hsa-miR-6770-5p hsa-miR-3163
hsa-miR-6866-3p hsa-miR-3919 hsa-miR-5698 hsa-miR-4665-3p hsa-miR-4756-3p hsa-miR-4635 hsa-miR-7515 hsa-miR-4316 hsa-miR-6510-5p hsa-miR-1248 hsa-miR-6803-5p hsa-miR-5088-5p hsa-miR-1976 hsa-miR-6822-3p hsa-miR-3928-5p hsa-miR-548q hsa-miR-3194-5p hsa-miR-5692a hsa-miR-3154 hsa-miR-320e hsa-miR-1245b-3p hsa-miR-504-3p hsa-miR-3135b hsa-miR-891a-3p hsa-miR-6499-3p
hsa-miR-1234-3p hsa-miR-1202 hsa-miR-4454 hsa-miR-410-3p hsa-miR-382-3p hsa-miR-5011-5p hsa-miR-3179 hsa-miR-758-3p hsa-miR-3972 hsa-miR-6787-3p hsa-miR-6864-5p hsa-miR-450a-2-3p hsa-miR-6126 hsa-miR-5572 hsa-miR-1275 hsa-miR-1294 hsa-miR-9500 hsa-miR-7109-5p hsa-miR-122-5p hsa-miR-5088-3p hsa-miR-575 hsa-miR-127-5p hsa-miR-526b-5p hsa-miR-188-5p hsa-miR-6751-5p
hsa-miR-6828-5p hsa-miR-4260 hsa-miR-6790-3p
